Organism: Drosophila melanogaster
Source: FlyBase phenotype annotations (phenotypic class, or the anatomical structure affected)

Genes whose perturbation gives this phenotype (1):
- Smn (survival motor neuron): Smn<E33> PMID:17353360

Further genes annotated to more specific terms (10):
- ben (bendless)
- Ca-alpha1T (Ca[2+]-channel protein alpha[[1]] subunit T)
- cac (cacophony)
- Fas2 (Fasciclin 2)
- hiw (highwire)
- nAChRalpha7 (nicotinic Acetylcholine Receptor alpha7)
- per (period)
- Svip (small VCP interacting protein)
- TER94 (Transitional endoplasmic reticulum 94)
- tim (timeless)

Phenotype: indirect flight muscle motor neuron
Motor neuron that innervates the indirect flight muscles.
Identifier: FBbt:00004074
Synonyms: wing control muscle motoneuron
Parent terms: is a flight muscle motor neuron
Child terms with annotated genes: mesothoracic tergotrochanter muscle motor neuron (3); flight power muscle motor neuron (9)
